# demyelinating polyneuropathy

Organism: Homo sapiens
Source: Rat Genome Database disease ontology annotations
Evidence codes: IAGP association of genotype and phenotype

Genes annotated directly (8):
- COL4A1 (collagen type IV alpha 1 chain): IAGP from ClinVar PMID:23225343
- DNA2 (DNA replication helicase/nuclease 2): IAGP from ClinVar PMID:25741868
- HARS1 (histidyl-tRNA synthetase 1): IAGP from ClinVar PMID:25741868
- KIF5A (kinesin family member 5A): IAGP from ClinVar PMID:25741868
- MT-ND1 (mitochondrially encoded NADH dehydrogenase 1): IAGP from ClinVar PMID:23246842
- RNASEH2A (ribonuclease H2 subunit A): IAGP from ClinVar PMID:17846997
- SCN11A (sodium voltage-gated channel alpha subunit 11): IAGP from ClinVar PMID:25741868
- SLC22A5 (solute carrier family 22 member 5): IAGP from ClinVar PMID:21864509

Further genes annotated to more specific terms (4):
- CCL5 (C-C motif chemokine ligand 5)
- CCL28 (C-C motif chemokine ligand 28)
- ACOX1 (acyl-CoA oxidase 1)
- MMP9 (matrix metallopeptidase 9)

Identifier: DOID:5214
Synonyms: peripheral demyelinating neuropathy
Parent terms: is a polyneuropathy
Child terms with annotated genes: Mitchell syndrome (1); chronic inflammatory demyelinating polyradiculoneuropathy (3)
